Organism: Homo sapiens
Source: miEAA, miRTarBase mature

microRNAs (58):
hsa-miR-4478 hsa-miR-1827 hsa-miR-5693 hsa-miR-7977 hsa-miR-4468 hsa-miR-3158-5p hsa-miR-4755-3p hsa-miR-4673 hsa-miR-6760-5p hsa-miR-7847-3p hsa-miR-4284 hsa-miR-3929 hsa-miR-6884-5p hsa-miR-216a-3p hsa-miR-4649-3p hsa-miR-1321 hsa-miR-6851-5p hsa-miR-450a-5p hsa-miR-3622b-5p hsa-miR-665 hsa-miR-485-5p hsa-miR-4739 hsa-miR-2278 hsa-miR-24-3p hsa-miR-6856-5p
hsa-miR-3681-3p hsa-miR-4756-5p hsa-miR-1307-3p hsa-miR-4737 hsa-miR-4768-3p hsa-miR-940 hsa-miR-3202 hsa-miR-6758-5p hsa-miR-6808-5p hsa-miR-4476 hsa-miR-6500-3p hsa-miR-4645-5p hsa-miR-6876-5p hsa-miR-7160-5p hsa-miR-296-3p hsa-miR-3689d hsa-miR-876-3p hsa-miR-6859-5p hsa-miR-6732-5p hsa-miR-3916 hsa-miR-381-5p hsa-miR-5690 hsa-miR-383-3p hsa-miR-6893-5p hsa-miR-3125
hsa-miR-6134 hsa-miR-128-3p hsa-miR-6880-5p hsa-miR-6501-3p hsa-miR-323a-5p hsa-miR-4743-5p hsa-miR-34b-3p hsa-miR-3162-5p

microRNA set: C11orf84
